nemaline myopathy 7
Drosophila melanogaster, Alliance of Genome Resources disease annotations

A nemaline myopathy characterized by very early onset of hypotonia and delayed motor development that has material basis in homozygous mutation in the CFL2 gene on chromosome 14q13.

Identifier: DOID:0110934
Synonyms: NEM7; nemaline myopathy 7, autosomal recessive
Parent terms: is a autosomal recessive disease; is a nemaline myopathy
Evidence codes: IEA electronic annotation

Associated genes (3):
- tsr (twinstar): implicated, CEA (P{TRiP.HMS00534}unspecified) PMID:32697999; CEA (P{KK108706}unspecified) PMID:32697999; CEA (tsr<N96A>) PMID:32697999; 3 more | implicated via orthology, IEA based on CFL2 (Hsa)
- Ctns (Cystinosin): implicated via orthology, IEA based on ERS1 (Sce)
- CG6873 (uncharacterized protein): implicated via orthology, IEA based on CFL2 (Hsa)
